negative regulation of miRNA processing (GO:1903799)
Rattus norvegicus, miEAA, GO Annotations indirect mature

microRNAs (6):
- rno-miR-30a-5p
- rno-miR-30c-5p
- rno-miR-30b-5p
- rno-miR-34a-5p
- rno-miR-181a-5p
- rno-miR-499-5p
